# Plexin, cytoplasmic RasGAP domain

Organism: Homo sapiens
Source: Enrichr library InterPro Domains 2019
Set type: genes whose proteins contain a domain or belong to a family
Resource: https://www.ebi.ac.uk/interpro/

Genes (9):
PLXNA1, PLXNA2, PLXNA3, PLXNA4, PLXNB1, PLXNB2, PLXNB3, PLXNC1, PLXND1
